exanthem
Rattus norvegicus, Rat Genome Database disease ontology annotations

A skin disease that is characterized by a rash that results from a variety of causes including bacteria, viruses, toxins, drugs and autoimmune disorders.

Identifier: DOID:0050486
Synonyms: exanthema; rash; skin rash
Parent terms: is a skin disease
Child terms with annotated genes: viral exanthem (1)
Evidence codes: ISO sequence orthology

Genes annotated directly (30):
- Aldh3a2 (aldehyde dehydrogenase 3 family, member A2): ISO from ClinVar PMID:10577908
- Ankrd11 (ankyrin repeat domain 11): ISO from ClinVar
- C1qa (complement C1q A chain): ISO from CTD PMID:8840296
- Ccl20 (C-C motif chemokine ligand 20): ISO PMID:18384452
- Ccr6 (C-C motif chemokine receptor 6): ISO PMID:18384452
- Cdc42 (cell division cycle 42): ISO from ClinVar PMID:25741868
- Cftr (CF transmembrane conductance regulator): ISO from ClinVar PMID:12007216
- Ddc (dopa decarboxylase): ISO from ClinVar PMID:25001633
- Dnase1l3 (deoxyribonuclease 1L3): ISO from ClinVar PMID:25741868
- Ikbkg (inhibitor of nuclear factor kappa B kinase regulatory subunit gamma): ISO from ClinVar PMID:25741868
- Il1rn (interleukin 1 receptor antagonist): ISO from CTD PMID:16096327
- Il21r (interleukin 21 receptor): ISO from ClinVar PMID:22235133
- Iqgap1 (IQ motif containing GTPase activating protein 1): ISO from ClinVar PMID:25741868
- Kcnd3 (potassium voltage-gated channel subfamily D member 3): ISO from ClinVar PMID:25741868
- Lbp (lipopolysaccharide binding protein): ISO from CTD PMID:34142820
- Mvk (mevalonate kinase): ISO from CTD PMID:10369261
- Myo15a (myosin XVA): ISO from ClinVar PMID:15654330
- Nlrp3 (NLR family, pyrin domain containing 3): ISO from ClinVar PMID:11992256
- Otog (otogelin): ISO from ClinVar PMID:23122587
- Pomp (proteasome maturation protein): ISO from ClinVar PMID:25741868
- Rbck1 (RANBP2-type and C3HC4-type zinc finger containing 1): ISO from ClinVar PMID:25741868
- Rhog (ras homolog family member G): ISO from ClinVar PMID:9614181
- Scn9a (sodium voltage-gated channel alpha subunit 9): ISO from ClinVar PMID:19763161
- Setbp1 (SET binding protein 1): ISO from ClinVar
- Shank3 (SH3 and multiple ankyrin repeat domains 3): ISO from ClinVar
- Sptan1 (spectrin, alpha, non-erythrocytic 1): ISO from ClinVar PMID:28492532
- Tnfrsf13b (TNF receptor superfamily member 13B): ISO from ClinVar PMID:16007086
- Trps1 (transcriptional repressor GATA binding 1): ISO from ClinVar PMID:11112658
- Tsc1 (TSC complex subunit 1): ISO from ClinVar PMID:25741868
- Vwf (von Willebrand factor): ISO from CTD PMID:34142820

Further genes annotated to more specific terms (1):
Cdkn2b
